Organism: Caenorhabditis elegans
Source: WormEnrichr library GO Biological Process AutoRIF
Set type: genes linked to the term through PubMed papers that mention both

Genes (134):
- rpb-7 (DNA-directed RNA polymerase II subunit RPB7)
- ifet-1 (Translational repressor ifet-1)
- unc-97 (LIM domain-containing protein unc-97)
- tax-6 (Serine/threonine-protein phosphatase 2B catalytic subunit)
- pafo-1 (RNA polymerase II-associated factor 1 homolog)
- deb-1 (Vinculin)
- hlh-30 (Helix-loop-helix protein 30)
- patr-1 (Protein PAT1 homolog 1)
- prk-2 (Serine/threonine-protein kinase prk-2)
- dsb-2 (Double-Strand Break factor)
- exl-1 (Chloride intracellular channel exl-1)
- mxl-2 (Max-like protein homolog 2)
- eak-7 (MTOR-associated protein MEAK7)
- enu-3.6 (ENhancer of Uncoordination)
- hsp-16.2 (Heat shock protein hsp-16.2;SHSP domain-containing protein)
- lit-1 (Serine/threonine kinase NLK)
- him-6 (RecQ-like DNA helicase blm-1)
- ftt-2 (14-3-3 domain-containing protein;14-3-3-like protein 2)
- odr-1 (guanylate cyclase)
- zyx-1 (Zyxin)
- npp-11 (Nsp1_C domain-containing protein)
- mdt-28 (Coiled-coil domain-containing protein mdt-28)
- fem-1 (Sex-determining protein fem-1)
- mes-4 (Histone-lysine N-methyltransferase mes-4)
- kin-19 (Casein kinase I isoform alpha)
- sam-10 (Single-stranded DNA-binding protein homolog sam-10)
- lars-1 (Leucine--tRNA ligase)
- atn-1 (Alpha-actinin, sarcomeric)
- skn-1 (BZIP domain-containing protein;Protein skinhead-1)
- ham-1 (Stork-head box protein ham-1)
- trx-3 (protein-disulfide reductase)
- htz-1 (Histone H2A.V)
- spe-44 (Transcription regulator spe-44)
- snpc-4 (snRNA-activating protein complex subunit 4 homolog)
- cdc-73 (Cell division cycle protein 73)
- skpt-1 (F-box domain-containing protein)
- odr-3 (Guanine nucleotide-binding protein alpha-17 subunit)
- atfs-1 (Stress activated transcription factor atfs-1)
- unc-5 (Netrin receptor unc-5)
- lig-4 (DNA ligase IV)
- daf-16 (Forkhead box protein O)
- myrf-2 (Myelin regulatory factor homolog 2, N-terminal)
- ooc-5 (Torsin-like protein)
- goa-1 (Guanine nucleotide-binding protein G(o) subunit alpha)
- wts-1 (Serine/threonine-protein kinase WARTS homolog)
- hcp-3 (Histone H3-like centromeric protein hcp-3)
- syp-3 (Synaptonemal complex protein 3)
- lin-18 (Inactive tyrosine-protein kinase RYK)
- prde-1 (piRNA biogenesis factor prde-1)
- jmjd-2 (Lysine-specific demethylase 4)
- hsf-1 (Heat shock transcription factor hsf-1)
- leo-1 (RNA polymerase-associated protein LEO1)
- figl-1 (AAA domain-containing protein;Fidgetin-like protein 1;Spastin/Vps4 C-terminal domain-containing protein)
- mesp-1 (MEiotic SPindle)
- air-2 (Aurora/IPL1-related protein kinase 2)
- daf-11 (Receptor-type guanylate cyclase daf-11;guanylate cyclase)
- hal-3 (uncharacterized protein)
- brc-1 (Breast cancer type 1 susceptibility protein homolog;RING-type E3 ubiquitin transferase BRCA1)
- mml-1 (BHLH domain-containing protein;Protein WBSCR14 homolog)
- cam-1 (Tyrosine-protein kinase receptor cam-1)
- mes-3 (Polycomb protein mes-3)
- myrf-1 (Myelin regulatory factor homolog 1, N-terminal)
- cbp-1 (Protein cbp-1)
- cls-2 (Protein CLASP-2;TOG domain-containing protein)
- fbf-2 (Fem-3 mRNA-binding factor 2)
- rad-51 (DNA repair protein RAD51 homolog)
- unc-43 (Calcium/calmodulin-dependent protein kinase II association-domain domain-containing protein;Calcium/calmodulin-dependent protein kinase type II)
- exc-4 (Chloride intracellular channel exc-4)
- ztf-8 (C2H2-type domain-containing protein)
- lem-2 (LEM protein 2)
- cah-6 (Carbonic anhydrase)
- car-1 (Protein LSM14 homolog car-1)
- xpo-1 (Exportin-1 C-terminal domain-containing protein;Importin N-terminal domain-containing protein)
- mes-6 (Polycomb protein mes-6)
- dpy-30 (Dosage compensation protein dpy-30)
- pmk-1 (Mitogen-activated protein kinase pmk-1)
- smo-1 (Small ubiquitin-related modifier)
- cgh-1 (ATP-dependent RNA helicase cgh-1)
- npp-15 (Nuclear pore complex protein 15)
- unc-52 (Basement membrane proteoglycan;Basement membrane-specific heparan sulfate proteoglycan core protein;Ig-like domain-containing protein)
- sir-2.4 (NAD-dependent protein deacetylase sir-2.4)
- hsd-1 (3beta-hydroxysteroid dehydrogenase/Delta(5)-Delta(4) isomerase 1)
- zen-4 (Kinesin-like protein)
- unc-22 (Twitchin;non-specific serine/threonine protein kinase)
- mdl-1 (Mad-like protein 1)
- ctr-9 (RNA polymerase-associated protein CTR9)
- C30H6.8 (protein-disulfide reductase)
- mdf-1 (uncharacterized protein)
- pqm-1 (Zinc finger transcription factor pqm-1)
- egl-4 (cGMP-dependent protein kinase;cGMP-dependent protein kinase egl-4)
- gei-17 (E3 SUMO-protein ligase gei-17)
- set-1 (Histone-lysine N-methyltransferase set-1;SET domain-containing protein)
- enu-3.1 (ENhancer of Uncoordination)
- lmn-1 (Lamin-1)
- yap-1 (Yes-associated protein homolog 1)
- hrg-11.3 (C-type LECtin)
- him-10 (Kinetochore protein Nuf2 homolog)
- mel-28 (Protein mel-28)
- cki-1 (Cyclin-dependent kinase inhibitor 1)
- mig-14 (Protein wntless homolog)
- cdk-1 (Cyclin-dependent kinase 1)
- unc-6 (Netrin unc-6)
- ina-1 (Integrin alpha ina-1)
- syp-4 (Synaptonemal complex protein 4)
- cosa-1 (Cyclin N-terminal domain-containing protein)
- sir-2.1 (NAD-dependent protein deacetylase sir-2.1)
- unc-84 (Nuclear migration and anchoring protein unc-84)
- rtfo-1 (RNA polymerase-associated protein RTF1 homolog)
- klp-18 (Kinesin motor domain-containing protein)
- daf-2 (Insulin-like receptor subunit beta;Protein kinase domain-containing protein;receptor protein-tyrosine kinase)
- comp-1 (Protein kinase domain-containing protein)
- xpf-1 (DNA repair endonuclease XPF)
- him-17 (High Incidence of Males (increased X chromosome loss))
- hda-4 (Histone deacetylase 4)
- zyg-12 (Zygote defective protein 12)
- wrm-1 (Armadillo repeat-containing protein wrm-1)
- ocr-2 (Ion transport domain-containing protein)
- sun-1 (Sun domain-containing protein 1)
- syp-2 (Biogenesis of lysosome-related organelles complex 1 subunit 1)
- brd-1 (BRCA1-associated RING domain protein 1)
- fbf-1 (Fem-3 mRNA-binding factor 1)
- F46C5.9 (WD_REPEATS_REGION domain-containing protein)
- par-5 (14-3-3 domain-containing protein;14-3-3-like protein 1)
- dsb-1 (Double-Strand Break factor)
- pat-4 (Integrin-linked protein kinase homolog pat-4)
- mes-2 (Histone-lysine N-methyltransferase mes-2)
- tra-3 (Calpain-5)
- xnd-1 (X chromosome NonDisjunction factor)
- spo-11 (DNA topoisomerase (ATP-hydrolyzing);Meiotic recombination protein spo-11)
- bub-1 (Mitotic checkpoint serine/threonine-protein kinase bub-1)
- pgl-1 (Guanyl-specific ribonuclease pgl-1)
- cah-1 (Alpha-carbonic anhydrase domain-containing protein;Putative carbonic anhydrase-like protein 1)
- hsp-90 (Heat shock protein 90)
- lin-23 (F-box domain-containing protein;F-box/WD repeat-containing protein lin-23)

Gene set: nucleus localization (GO:0051647)
